Aseptic necrosis
Homo sapiens, DisGeNET, all sources

UMLS: C0085660
Class: Pathologic Function

Score 0.1 to 0.3 (41):
- FAS (Fas cell surface death receptor)
- ARSB (arylsulfatase B)
- C4A (complement C4A (Chido/Rodgers blood group))
- CA2 (carbonic anhydrase 2)
- SCARB2 (scavenger receptor class B member 2)
- CLCN7 (Cl-/H+ antiporter 7)
- CCR1 (C-C motif chemokine receptor 1)
- COL2A1 (collagen type II alpha 1 chain)
- DKC1 (dyskerin pseudouridine synthase 1)
- EXT1 (exostosin glycosyltransferase 1)
- EXT2 (exostosin glycosyltransferase 2)
- GBA1 (glucosylceramidase beta 1)
- HBB (hemoglobin subunit beta)
- HLA-B (major histocompatibility complex, class I, B)
- HPGD (15-hydroxyprostaglandin dehydrogenase)
- IL10 (interleukin 10)
- IL12A (interleukin 12A)
- MEFV (MEFV innate immunity regulator, pyrin)
- PARN (poly(A)-specific ribonuclease)
- PTPN11 (protein tyrosine phosphatase non-receptor type 11)
- SLCO2A1 (solute carrier organic anion transporter family member 2A1)
- STAT4 (signal transducer and activator of transcription 4)
- TERC (telomerase RNA component)
- TERT (telomerase reverse transcriptase)
- TLR4 (toll like receptor 4)
- KLRC4 (killer cell lectin like receptor C4)
- ELP1 (elongator acetyltransferase complex subunit 1)
- USP8 (ubiquitin specific peptidase 8)
- TINF2 (TERF1 interacting nuclear factor 2)
- RTEL1 (regulator of telomere elongation helicase 1)
- ERAP1 (endoplasmic reticulum aminopeptidase 1)
- WRAP53 (WD repeat containing antisense to TP53)
- NOP10 (NOP10 ribonucleoprotein)
- NHP2 (NHP2 ribonucleoprotein)
- CDH23 (cadherin related 23)
- USB1 (U6 snRNA biogenesis phosphodiesterase 1)
- CTC1 (CST telomere replication complex component 1)
- IL23R (interleukin 23 receptor)
- SH3PXD2B (SH3 and PX domains 2B)
- UBAC2 (UBA domain containing 2)
- IL12A-AS1 (IL12A antisense RNA 1)
